Cluster2, Embryonic stem cells
Homo sapiens, singleCellBase

Subtypes: C1
Papers: Cerebral organoids at the air_liquid interface generate diverse nerve tracts with functional output
Tissue: Embryonic stem cells

Markers, PMID 30886407 (6):
BCL11B EOMES FEZF2 L1CAM NRN1 SATB2
